# immunodeficiency 132A

Organism: Drosophila melanogaster
Source: Alliance of Genome Resources disease annotations
Evidence codes: IEA electronic annotation

A primary immunodeficiency disease that is characterized by increased susceptibility to infection with certain pathogens and that has material basis in heterozygous dominant-negative mutation in the TRAF3 gene on chromosome 14q32.

Associated genes (1):
- Traf-like (TNF-receptor-associated factor-like): implicated via orthology, IEA based on TRAF3 (Hsa)

Identifier: DOID:0061101
Synonyms: Herpes Simplex Encephalitis 3; IIAE5; IMD132A; TRAF3 HAPLOINSUFFICIENCY
Parent terms: is a autosomal dominant disease; is a primary immunodeficiency disease; is a Herpes Simplex Encephalitis
